NCIH226
Homo sapiens, Harmonizome dataset DepMap CRISPR Gene Dependency

Pleural Mesothelioma, Epithelioid Type cell line (Cancer Dependency Map)

Link: https://depmap.org/portal/cell_line/ACH-000367
Set type: cell line
Association: gene-cell line associations by sensitivity of cell line to gene knockdown
Measurement: relative cell proliferation

Genes (1617):
PAPOLG, MGMT, KLHL41, KPNA5, SLC25A21, CLN5, CCDC91, ELOA2, NPS, ZNF280D, GABRA1, CD200, TASL, ZNF570, SGCD, SPANXN2, LYSMD4, RAB41, MSANTD4, TBC1D19, CYSLTR1, ZMYM1, DNASE2B, PPP3CC, ABI3BP,
SPTLC3, UGT2B7, ARL6, ZNF267, CHD9, SLC38A6, ARMC1, LRIG3, DPPA4, RASSF3, DRC7, KLRC1, CCNA1, BPIFA3, UEVLD, KICS2, CDKL5, PABPC5, UBE2B, SNTG1, SETDB2, GABRA4, CTSA, GLYATL2, HSF2,
ABHD17B, ERG28, PICK1, CCDC148, ZNF175, RNASE2, TMEM45A, PAM, CCDC186, RAVER2, INPP1, DSC2, NPVF, EFCAB5, INSYN2A, C8orf48, UGT1A5, RAD18, HLA-DRB5, AUH, CREBRF, NHLRC3, CDC14A, RASSF6, CST8,
CXCL9, BACH1, ATP11B, PIK3R3, MEIG1, VAX1, DSG4, GPR52, SHOC1, CLEC4M, RRH, KCNA4, DNAJB7, RIN2, ANKK1, ANKRD45, HYCC1, ZNF823, CGAS, STK17B, LONP2, RBAK, GARIN1B, ACSL5, TAS2R39,
PLCL2, CYP2B6, SLC25A40, ATP6V0D2, SLFN14, GDAP2, C1S, SEC14L2, GLRA2, PRKAR2B, TNMD, RELCH, APBB1IP, PLAAT2, TLE5, FAABTP, ZNF219, IBSP, KLB, AKR1C2, KRT1, CXorf38, AGL, COX7B2, USP40,
KRTAP11-1, SEC22A, MS4A3, TSPAN12, GALNS, GPR22, CERS3, PCDHGB1, PPM1K, TRABD2A, AP4E1, PITPNC1, NEK5, SYCP1, MAP2K4, TYK2, ZNF679, TTPAL, TXNDC8, PAX1, CTXN2, TARS3, FILIP1L, PAIP1, WWP1,
PTPN22, CIMIP1, TEP1, DAPL1, SGPP2, SYNC, TNFSF11, C4orf17, ZNF438, CD55, SAA4, DCBLD2, MYH15, ABCA6, TXNDC16, ADGRE1, HOMER2, KIF3B, ATG13, CMA1, ARB2A, STX17, ALDH9A1, FAM8A1, OOEP,
NAA16, MGST1, TMEM41A, CHD2, CTNNA2, CYP4A11, MTMR8, DSEL, SANBR, KATNAL2, SPATA31E1, POU4F2, NDFIP1, SLC10A5, ZNF215, NKX1-2, GARIN3, PCMTD1, LGALS13, NRCAM, PYGO1, SERPINC1, KERA, SLC26A7, KLRD1,
RNASE3, SLC6A4, UBE2U, PNLIPRP1, TAAR6, HLA-DRB1, RGS13, DYM, CHST9, MAP3K13, C5orf52, NME8, DRC2, GSTA5, IMPG2, CAPNS2, PNPLA4, ITIH2, TIMP1, CEP76, ITPR2, MAMDC2, USP4, IFNG, SCG2,
CXCL8, TMEM232, SLC9A9, CCNT2, OSGEPL1, PHTF1, RTCA, EN1, FLG2, CCDC30, RFTN2, SEMG1, NUCB2, F5, MXRA5, PARP11, STATH, ZBED2, ZNF713, CCDC102B, BBS10, IGIP, SEC22C, ATF2, COL5A1,
KCTD18, TFPI, TMPRSS11E, ZBED8L, ATP5MJ, PSG1, SMIM8, CFAP221, STX3, NELL1, TAS2R13, INHBB, DMGDH, ZNF12, PRSS8, DEPDC7, DLG3, CCL17, TMEM42, ELOVL6, SCEL, GGA2, CYP3A43, GLOD5, TTR,
DNAAF8, C4BPB, CAVIN2, ZNF620, KRT12, EHHADH, ABCB5, BMP3, STAM2, AKNAD1, TCEAL7, LGALS14, EVC2, SERTAD3, SAXO2, NEXMIF, FKBP7, PCDHGA6, SENP7, RBM45, FSHR, LYRM1, ATG4A, TENT5C, TTC8,
ODAPH, ZNF32, NUCKS1, DEF6, MFAP4, CD200R1L, TNFRSF10A, ARPP21, PSMB8, FAM174B, TNFRSF9, SOX30, CCDC88A, TINAG, SLC35G2, VANGL1, CFAP418, ZNF148, REG3A, CSPG5, CXCL12, MMP8, STK4, CC2D2A, FAM171B,
FZD8, SHCBP1, ACVR2A, ARRDC4, SCAND3, TBC1D8B, ZNF529, PPP2CB, PARP2, CYBB, BCHE, TTLL7, LMAN1, KCNAB1, TCIM, PLA2G7, DZANK1, SDCCAG8, TULP2, NXNL1, ADGRL4, SLC16A8, IL2RA, VPS33B, PLA2G5,
ZNF189, EFNB2, ACAA2, NINL, SETBP1, CCDC190, RNF148, NRG4, EFCAB13, ANTXR2, BTRC, NAALAD2, CLXN, RUNDC1, ZNF383, GUCY2F, CYP2F1, PELI1, HMCN1, FBXL2, RNF128, RALB, MEI4, CETN2, ZNF709,
BLOC1S5, ZNF780A, FRS2, KRTAP6-2, RNF182, ARL14EPL, STAU2, KIAA0586, PHF20L1, STEAP2, HSF5, PADI2, GRB14, ZFAND4, IFNA5, FBXO25, ARHGAP24, UBE2E2, NAP1L3, CTDSPL, RRBP1, EVX2, SLC14A1, AGR3, IL31,
TBC1D10B, LEPROT, HIGD1A, PANK1, KCNAB3, RXYLT1, LARGE1, FAM217B, TPD52L1, EYS, ZYX, CCNB2, DKK3, SCN3A, FBXO17, DAZL, IFITM10, RNF19B, SOHLH2, CAPSL, SLC12A6, GSTM2, TLR7, ITGAX, CFAP47,
ZNF165, LOX, TMPRSS4, FBXO48, NTS, YTHDC2, LRRC40, ZNF33B, SLAMF1, RIIAD1, ZNF180, GABRG2, GLYATL1, C3orf62, ASB7, TMEM167B, TC2N, DNAAF6, GDF15, THSD4, DEFB121, SETMAR, TTC23, PRRT2, VGLL3,
SP110, ZNF689, SNTA1, KDM4E, CALB2, DNAJC5G, DNAJC12, IL5RA, ELMOD1, ZNF654, MSX1, SLC60A2, HSF2BP, CCR4, RBFOX3, PLCB1, SH3GL2, SELL, RBM7, HHATL, ATL1, SSX2IP, ZNF844, NEXN, TEX13B,
ARMC3, BCLAF3, PBX4, DYRK1B, SNX30, IFT56, DERA, PGM1, NIPSNAP3A, STK31, PCDHB11, NUDT6, MYSM1, TMEM237, BCORL1, WWC1, FFAR1, ZNF320, GPT2, SCAPER, ZNF124, CHI3L2, ABRAXAS2, TEKT3, SAMD9,
CTH, ARID5B, IRGM, CD163, KHDC3L, PMCH, GABRA6, PEX13, FHL3, ME1, ZNF177, SERPINA6, IFT57, IFI44, FXYD4, PSMA8, DPYSL3, ZNF76, LRRC27, PPP3CB, DOC2A, C8orf76, SLITRK2, DENND1C, CLEC4A,
COMMD1, SMIM21, TCHH, ZNF607, ABCC2, ACOT2, PCCA, TRPM3, CFAP43, SLC16A4, C2orf15, ATP4A, ATPAF1, BBS12, MRAP2, ZFP14, ZNF790, CTSL, TEKT1, KIF2B, ZNF182, ATOH7, TERB2, CST4, STK32A,
TTC39B, ZNF181, SPRED2, ADAMTS5, TPH1, FEZ1, IFNA10, NCCRP1, PUS10, PTGFRN, AZI2, ZNF567, SPINK2, A2ML1, SIRT2, SNX6, PTEN, LPIN1, HOXD8, TRIM72, TMEM31, SPINK14, NMI, CFL2, SNX32,
PIR, EIF4E1B, GBA2, MAP3K7CL, ERV3-1, OLFML1, ANKRA2, WDR88, RPS27L, ITGB8, SHC3, ITGAL, NCAM2, ZNF484, KBTBD12, GJA10, VGLL2, TMC3, SENP8, KLRC3, COCH, CALN1, FIMP1, EPS15L1, SPTBN4,
BSN, SCYL3, KRTAP21-3, BZW1, SLC5A5, BCL2A1, PTRH1, VPS26B, XAGE2, STAT5B, ATG14, NOSTRIN, PIKFYVE, ZNF2, TMEM132B, WTIP, CNBD1, VSTM2B, ERI1, KLHL24, GINM1, JARID2, ADGRG7, HDHD2, NCOA2,
FAM47E, JCAD, SPANXN4, KRTAP3-2, C9orf85, PRKACG, USP42, ZNF534, PDE6H, MAJIN, CACNG6, ACSBG2, DMKN, ZFAND1, ZFHX2, MPHOSPH6, TMEFF2, PACRG, TTC29, TCEAL1, PRR16, EML4, GPSM3, BTBD8, DAG1,
WWOX, ZCCHC3, CTNNAL1, CD96, MITD1, CEBPG, ZNF43, CHEK2, MS4A6E, CHL1, RWDD2B, AIDA, RPA4, ZNF507, NNMT, XKR9, PRKACB, ZSCAN20, STAT4, DENND10, TIGIT, TMEM200A, NCKAP5L, CHODL, ZFYVE27,
LTF, RNF144B, TIPE1, TSPAN5, GAL3ST4, ACSL4, APCS, KRTAP19-1, CEP162, MAB21L3, HOXB9, RFPL2, SLITRK6, PLEKHB2, GORASP1, MIXL1, ORMDL1, C3orf22, ADGRL2, ANKMY2, TBCEL, CCR3, NR2F1, CNTN1, HLA-DQA1,
COQ8B, NAPB, SLC35B3, APPL1, PCDHB1, FUT4, TNP2, LHX9, SLX4IP, LYPD3, COL19A1, TTL, GBP7, ARHGEF2, MAPK1IP1L, PITPNM3, PRKG1, FERRY3, RIT2, BRINP3, ZNF358, TNFRSF11A, SLC28A2, ZFP92, RGS7BP,
ASIP, SCN7A, ADTRP, LRFN3, ANKRD27, SLC25A24, BCAT2, CSMD1, XKR3, DEFB123, SACK1G, ZNF559, IHO1, ZYG11A, ROS1, ERCC6L2, TAF4B, ARHGAP32, RGL4, SLC7A9, RALGAPA2, LDHB, TREML4, GNPDA2, TMEM128,
PCOLCE2, MORC1, TMEM38B, CTSO, LIPN, ZFP37, CLK4, TMEM248, GABBR2, ACP7, ARMC12, TIMD4, GZMM, SHROOM2, TRPC5, WFDC6, A3GALT2, ST6GALNAC2, EFHC2, SERPINA11, C12orf42, ZNF146, RAPGEF6, GK2, ATAD2,
IL36R, SCGB1D4, ACRV1, RNF122, EXOC6B, NR3C1, SPATA32, ACBD7, DNAJB2, SPATA2, NEMP2, LPA, PCDHGA11, STMN2, USP46, SYT2, GGA1, TDRD10, UGT3A2, ZDHHC18, GPBP1L1, RIPPLY3, VN1R2, FNDC8, ZSCAN4,
RNF212B, SLC35B4, SH3BGR, ARL9, CDK20, LCAT, ARL11, KCNJ14, ZDHHC9, SPATA16, LRRC4, SCLT1, NEIL2, TMEM50B, DCAF10, ENPP3, DEFB124, MACF1, MID1, PHACTR2, PNPLA8, MROH9, IFIT5, ATOH8, ZNF341,
RWDD3, UGDH, DESI1, GLTPD2, ZNF641, EVI2A, ISM1, ERP44, ZNF212, STK24, R3HCC1L, S100A12, KLHL28, DUSP6, COL4A3, DDX53, CHST8, SPIN4, BLVRB, CCDC38, KRTAP19-6, ZFAND2A, INHBA, IL17C, GHR,
TESK2, THNSL1, ZNF564, ZNF594, PCP2, CST5, ZNF547, DESI2, CCNE1, TSTD2, RAD51AP1, ZNF25, GRIK1, FGFR1, IL13RA1, CYP2C18, DERL3, GMPR, PKDCC, ABCA10, M1AP, RIPK3, RALGPS1, CA1, GJB3,
FKBP15, APOL6, CIMAP3, CSRNP2, TBC1D26, ALKAL1, TCTA, PAGE1, TRAK1, SELENOK, TG, SLC25A41, USP34, IRS4, CCDC117, HSPA12A, TJP3, RALBP1, GCA, KRT15, RNF103, ADAM2, CLTCL1, VEPH1, GUCA1C,
IFT88, RGS11, SLC35D2, PCDH12, USP30, PMP2, RB1CC1, TMEM35B, NIT2, SPRING1, SLC39A3, CPVL, ZBTB8B, ARSJ, DENND1B, ITPRIPL1, BARHL2, CRISP2, RBM11, REPS2, SAMD13, RGS7, RNF216, PJA2, RBM23,
USP31, CSTB, ETV2, RAB3GAP1, BCKDHA, CFAP95, HMOX2, SUCLA2, MORC4, MSH2, ANKRD18A, AHNAK, PTBP2, KLHL5, HERPUD2, TBX1, VCF1, OMA1, DDX50, REC114, ZNF429, ZNF714, SNRPN, SLC30A6, ATAD1,
MYO6, FPGT, SLC35E3, GNAL, PVALB, PAPPA, NEU1, OFD1, C4orf51, CUTC, MMUT, CYP4X1, FERMT3, BBS7, IL26, DYNC2LI1, IL20, ZBED11, SNX1, IL27, ZNF426, AMBN, NTMT2, MORN2, TBC1D23,
ACMSD, TRANK1, FABP2, MOB3B, RFPL3, GNAT3, DPF3, STX7, CX3CL1, IL37, HUNK, C1GALT1, TRIM34, TLCD4, ARHGAP30, C1QTNF3, ITGA8, PSMC3IP, UBAP2, SHB, GOLGA5, ERLN, FIGLA, FSCB, SYPL1,
CST11, USP1, TENT2, MAGEC1, CCDC90B, TTC9B, CCIN, CARD8, TMEM135, PCDH8, CIBAR1, RNF133, TMX1, AKIP1, LAX1, AOC2, LIN7A, SLC49A4, CBX5, SEC14L4, ARAP2, PIP, PSME3, OBSL1, PTPRE,
ALS2CL, THUMPD3, ZIC1, PCDHB3, SMCO3, CYB5R4, CCDC122, TXLNB, TANC2, ADGRV1, RSBN1, TMEM68, NF1, RAD9B, CCR2, CRLF3, ABCG4, UBFD1, GSTM5, CLVS1, TAAR1, P2RY11, RGS17, MYOT, MS4A2,
CLDN8, ATP2C2, NXPE3, COL15A1, ZNF597, HBB, SCARF1, FBXO27, ANKRD46, SDR16C5, ASXL1, CACNA2D1, CPLANE1, PHF8, JRKL, GRIA4, TBC1D10A, NANP, ARAP1, TFG, DEFB136, MROH2B, PTPN4, TBCCD1, ENTPD7,
SLC26A9, CCDC178, HSPBAP1, MAGEB1, ST7, ARHGAP12, HDGFL2, CCDC9, SPATA6, PPP1R3E, SNTN, GOSR1, TEX12, KANK4, ZNF157, ZNF382, EVI5, CABYR, GPR174, COX19, OTOA, TUBA4A, SRI, BAZ1B, FRK,
SCGB3A1, TENT5A, POFUT3, TBC1D4, GRIA2, TASP1, RPS6KB1, ZNF483, CNTNAP4, COQ10A, GOLGB1, CFAP97D1, TMT1A, CFAP58, MORN5, LYRM2, FAM220A, CAMK2B, APCDD1L, CHP2, ECI2, DYNC1LI1, CCL20, BAG4, BEND2,
ELAPOR2, CIPC, ARL13B, GZF1, WFDC2, FSD1L, SLC39A12, MS4A5, ZFYVE16, THUMPD1, IGFBP3, MARCKSL1, ZBTB44, ERAP2, ARMH1, FRY, LRRC19, BOLL, HLA-DQA2, SPEF2, NFATC4, SGK1, TMEM132E, TAS2R14, BARX1,
CCL3, FHL2, BARX2, ART4, ENPP4, SEMA4B, SEC11C, LRFN5, TIMP3, CCDC160, APLP1, TJAP1, ZNF195, PCDHB14, MRGPRX4, PEPD, TMCC3, EFS, CEP126, COL7A1, RETSAT, PCDHGA7, DDX17, RIBC1, HOXC13,
MEIOC, NLRP14, FBXO4, CRIPT, CDH13, SLC26A6, TMCO2, VWA2, BPGM, CCR5, ARL1, PIGW, MAGI2, STAP1, FAH, NPY, ZNF502, PPP2R1B, RFC1, CEP95, AMELX, TMEM178A, LIAT1, SLC27A3, KDELR2,
APOL3, CHRNA3, UNC13A, RNF38, SMIM20, RNF10, ALOX5, GTF2A1L, NRXN1, CCL7, GOT1L1, ESCO2, C19orf12, FAIM, DAB2IP, EBLN1, SLC25A45, TSLIG3C, TMTC3, RSBN1L, RASGRP4, INPP5F, FAM13C, TM2D2, ELOVL7,
SCAF1, WDR44, PIWIL3, RNASET2, LRRC63, TGFB2, VEGFA, LAYN, CCDC68, NDST4, SCGB2B2, LRRIQ3, DOK3, DDX43, MTHFS, AIRE, RASSF2, PCDHGC5, SLC16A7, RFPL1, ASPDH, SMO, BRS3, SLC16A11, CTSW,
STYX, EMC2, SLC31A2, APOOL, CBLN4, FAM131B, CT55, MPPE1, CRYZL1, CXorf65, ZNF160, GPR20, GUCY1A2, TATDN1, PRKAG1, SRGN, RANBP17, DEUP1, FMO3, TMEM267, GAPDHS, MLF1, DIAPH2, APAF1, SLC44A3,
CARF, MPIG6B, SETD5, C10orf120, TSC2, ALPP, LONRF2, SLC5A8, LHX5, MEX3D, DCAF8, CLCC1, ATP2A3, SLIT2, SPAG8, ZNF296, NARF, HTR1E, GPATCH2L, FLRT3, CRP, PLAC1, GOT2, H2AC1, CEP19,
SMAP2, SCOC, LGI2, TMOD4, ALDH16A1, TAGLN3, HIBADH, RNF167, ZSWIM2, KLHL32, GDF3, TEX47, RAD52, HPR, PON2, DPYD, SHPRH, SLC25A2, OCIAD2, PSG6, FAM199X, SLC22A9, C1orf146, METTL6, TBX6,
TACR3, COL9A1, ICA1L, SEC24A, ID4, ZNF77, COLGALT2, KDM4D, CTIF, SREBF1, IL2, KRT38, MICU2, OTUD4, UBLCP1, AVPR1A, PEX14, SPATA9, CST9L, AGTPBP1, PCNP, CTXN1, RNF111, SELENOS, CBLB,
TENT4B, DENND2D, MIX23, PBX2, GSDME, CLCA4, HYAL4, MAPK9, TMEM38A, RRAS2, C1orf87, ERCC4, SCG3, BET1, MYBPC2, CYP2A13, PHAF1, ZNF469, BLZF1, SYT4, SPMIP3, ITGA10, DRC3, SLC19A2, ANGPTL5,
RNF11, GPR171, ZNF311, RAB9B, IFNA8, ZPBP, FABP6, CNBD2, BLOC1S6, AGK, POMC, GOLGA1, GNAQ, FAAP24, SPATA31G1, SVBP, IL36RN, DENND5B, VXN, TAS2R7, SLC6A9, PCDHGA3, SCNN1G, GLP2R, PGR,
ADAMDEC1, UQCR11, PSG11, LYRM9, CCDC97, RASAL3, H1-2, CYP51A1, CDC25A, ADARB1, SPAG9, SPATA18, NFATC2IP, GPSM2, TRIM10, CAGE1, TM4SF5, LMTK3, KLHL22, ZNF721, RCOR2, KIAA0753, CPA6, CPXM2, BTBD7,
HS2ST1, C6orf58, TRIM59, MRPL30, HTR3A, RAB3A, CTSV, NPHP3, COL11A1, PRSS53, VPS37D, ZNF506, TAAR8, VPREB1, TBC1D2B, KRTAP17-1, GPR176, ADAM9, PIGT, ZNF418, ZFP41, PPP3R1, MARVELD3, TBC1D30, DTX3,
NOVA1, MYG1, DYRK2, GALNT13, THBS3, ENTPD3, HOXB2, CFHR1, SFTPA1, ATRNL1, ZNF726, MBD4, TMEM8B, DRGX, STXBP6, OOSP2, ELAC1, WDR47, HMOX1, GDF1, INPP5B, KRCC1, ZFP69, PROKR2, IQGAP1,
KLHL11, ENPP5, LAD1, NT5E, CFHR5, SLAMF8, CLEC5A, ZNF232, ZBTB42, EFHD2, GLOD4, HMGCLL1, PRSS57, RNF181, SLC9C2, SUGP2, DNAJC10, SAMTOR, RBMS1, PRKAR2A, GDAP1L1, P2RY10, CCL25, FAAH2, SPMIP9,
ZBTB32, TAF4, RCOR1, ADD3, HUS1B, ADAM17, ZNF19, RNF151, IRAG1, GDNF, ZKSCAN5, PDE6D, C5AR2, GMFG, FBXL4, DNAI1, BLMH, SLC6A6, SALL4, SPINK9, ARHGAP10, NECAB2, PSMD5, ST6GALNAC5, TAS2R5,
KLHL18, ZBTB8A, CD163L1, AMPD2, ABCC12, NPY2R, TMEM220, PHC2, GSG1L, B4GALT6, PLEK, HLA-B, RASGEF1C, NMRK1, PRKAA2, C5orf22, KLF16, ZNF428, SLC35D1, PHF3, TGIF2, ZNF133, KLHDC10, CYP3A7, UCHL1,
CFAP52, GJB6, CDKAL1, CABCOCO1, TRMT11, TLX1, SPG11, SRRM2, AKAP1, ZBTB25, TK2, SCGB1A1, CYTH2, ARMC6, MTFR1, SLC22A15, ENOX1, CDH3, RCN2, BABAM2, CD22, YAP1, UBE2G1, GPLD1, CELSR2,
SCPEP1, BST1, RLIG1, TNS3, RPH3A, UBXN10, CEPT1, CLTRN, PDP2, SEMA3C, USP18, KRTAP4-5, DRICH1, ZNF90, UGT2B15, PTN, PLCE1, NECAP1, KISS1, EFHB, PPP1R1C, NUDT19, OSCP1, DAXX, NRDC,
THAP5, HIVEP3, ST18, PGBD4, MOXD1, C11orf68, PDZD8, ASIC5, SOWAHC, SWAP70, NALF2, PLPPR1, PRIMPOL, DCAF4L2, PRKN, CEP70, PLPP4
